aortic valve development (GO:0003176)
Mus musculus, miEAA, GO Annotations indirect mature

microRNAs (39):
- mmu-miR-106a-5p
- mmu-miR-1195
- mmu-miR-1199-5p
- mmu-miR-129-5p
- mmu-miR-133a-5p
- mmu-miR-15a-5p
- mmu-miR-17-5p
- mmu-miR-1897-5p
- mmu-miR-1941-5p
- mmu-miR-20a-5p
- mmu-miR-27a-3p
- mmu-miR-298-5p
- mmu-miR-3069-3p
- mmu-miR-3089-5p
- mmu-miR-3095-3p
- mmu-miR-3102-3p
- mmu-miR-329-3p
- mmu-miR-335-3p
- mmu-miR-362-3p
- mmu-miR-362-5p
- mmu-miR-370-3p
- mmu-miR-377-3p
- mmu-miR-378a-3p
- mmu-miR-378b
- mmu-miR-466d-5p
- mmu-miR-466f-3p
- mmu-miR-466i-3p
- mmu-miR-466i-5p
- mmu-miR-466k
- mmu-miR-466l-5p
- mmu-miR-501-5p
- mmu-miR-511-5p
- mmu-miR-5135
- mmu-miR-541-5p
- mmu-miR-687
- mmu-miR-709
- mmu-miR-9-5p
- mmu-miR-92a-2-5p
- mmu-miR-93-5p
